Organism: Homo sapiens
Source: GenCC gene-disease validity submissions

Genes (1):
- AMMECR1 (AMMECR nuclear protein 1): supportive (x-linked, Orphanet) PMID:27811305

Disease: Alport syndrome-intellectual disability-midface hypoplasia-elliptocytosis syndrome
Identifier: MONDO:0010263
